# GGGACCC

Organism: Mus musculus
Source: miEAA, miRBase Seed family mature

microRNAs (1):
mmu-miR-3072-5p
